Disease: immune dysregulation, neurodevelopmental defects, and colitis
Species: Drosophila melanogaster
Database: Alliance of Genome Resources disease annotations
Description: A physical disorder characterized by eye and brain abnormalities, inflammatory bowel disease, immune dysregulation, and other developmental issues that has material basis in homozygous or compound heterozygous mutation in the ITGAV gene on chromosome 2q32.
Identifier: DOID:0070720
Synonyms: IDNDC
Parent terms: is a autosomal recessive disease; is a physical disorder
Evidence codes: IEA electronic annotation

Associated genes (1):
- if (inflated): implicated via orthology, IEA based on ITGAV (Hsa)
